Pathway: adaptive immune response pathway
Species: Rattus norvegicus
Database: Rat Genome Database Pathway Ontology annotations
Description: The adaptive immune response is an evolutionarily newer mechanism that provides great specificity and diversity of antigen recognition, immunological memory and specialized responses. The two types of adaptive immune response pathways are humoral and cellular or cell-mediated.
Identifier: PW:0000235
Parent terms: is a immune response pathway
Child terms with annotated genes: humoral immunity pathway (144); cell-mediated immunity pathway (189); Fc receptor mediated signaling pathway (130)
Further genes annotated only to more specific terms: 356
Evidence codes: ISO sequence orthology; ISS sequence or structural similarity

Genes annotated directly (4):
- Fcgr2b (Fc gamma receptor 2B): ISS PMID:8405417
- Cd3d (CD3 delta subunit of T-cell receptor complex): ISS PMID:12614350
- Tnfsf13 (TNF superfamily member 13): ISO PMID:10973284
- Cd3g (CD3 gamma subunit of T-cell receptor complex): ISO PMID:12410792
